Organism: Homo sapiens
Source: miEAA, GO Annotations indirect mature

microRNAs (67):
- hsa-miR-214-3p
- hsa-miR-548ac
- hsa-miR-124-3p
- hsa-miR-21-5p
- hsa-miR-100-5p
- hsa-miR-5189-3p
- hsa-miR-27b-3p
- hsa-miR-130a-3p
- hsa-miR-4789-3p
- hsa-miR-8485
- hsa-miR-548z
- hsa-miR-92a-3p
- hsa-miR-548c-3p
- hsa-miR-548aq-3p
- hsa-miR-24-3p
- hsa-miR-302b-5p
- hsa-miR-20a-5p
- hsa-miR-582-5p
- hsa-miR-518a-5p
- hsa-miR-155-5p
- hsa-miR-548bb-3p
- hsa-miR-4668-5p
- hsa-miR-302d-5p
- hsa-miR-548ah-3p
- hsa-miR-206
- hsa-miR-98-5p
- hsa-miR-199a-3p
- hsa-miR-130b-3p
- hsa-miR-515-3p
- hsa-miR-135b-5p
- hsa-miR-548h-3p
- hsa-miR-200b-3p
- hsa-miR-548am-3p
- hsa-miR-26b-5p
- hsa-miR-192-5p
- hsa-miR-138-5p
- hsa-miR-218-5p
- hsa-miR-371a-3p
- hsa-miR-215-5p
- hsa-miR-20b-5p
- hsa-miR-7844-5p
- hsa-let-7c-5p
- hsa-miR-10a-5p
- hsa-let-7b-5p
- hsa-miR-27a-3p
- hsa-miR-4473
- hsa-miR-23a-3p
- hsa-miR-1-3p
- hsa-miR-4671-3p
- hsa-miR-519e-3p
- hsa-miR-548j-3p
- hsa-miR-935
- hsa-miR-33b-3p
- hsa-miR-548ap-3p
- hsa-miR-200c-3p
- hsa-miR-548aj-3p
- hsa-miR-495-3p
- hsa-miR-548x-3p
- hsa-miR-6844
- hsa-miR-548d-3p
- hsa-miR-223-3p
- hsa-miR-548t-3p
- hsa-miR-371b-3p
- hsa-miR-548aa
- hsa-miR-499a-3p
- hsa-let-7g-3p
- hsa-miR-548ae-3p

microRNA set: negative regulation of vascular endothelial cell proliferation (GO:1905563)
